Organism: Sus scrofa
Source: Gene Ontology annotations
Aspect: biological process
Evidence codes: IEA electronic annotation

Genes annotated directly (3):
- BMP4 (bone morphogenetic protein 4): involved in, IEA
- CTSZ (cathepsin Z): involved in, IEA
- NKX2-1 (NK2 homeobox 1): involved in, IEA

Further genes annotated to more specific terms (1):
- CTSH (cathepsin H)

GO term: epithelial tube branching involved in lung morphogenesis
The process in which a highly ordered sequence of patterning events generates the branched epithelial tubes of the lung, consisting of reiterated combinations of bud outgrowth, elongation, and dichotomous subdivision of terminal units.
Identifier: GO:0060441
Synonyms: lung branching morphogenesis
Parent terms: is a branching morphogenesis of an epithelial tube; part of lung morphogenesis
Child terms with annotated genes: dichotomous subdivision of terminal units involved in lung branching (1)
